Demansia vestigiata: curated Gene Ontology annotations
Source: UniProt-GOA
Evidence codes: EXP inferred from experiment; ISS sequence or structural similarity

venom-mediated blood coagulation (biological process, GO:0044469)
- A6MFK7 (Venom prothrombin activator vestarin-D1): involved in, ISS in interaction with taxon 9606
- A6MFK8 (Venom prothrombin activator vestarin-D2): involved in, ISS in interaction with taxon 9606

venom-mediated disruption of cell wall in another organism (biological process, GO:0044278)
- B5L5P8 (Veswaprin-a): involved in, ISS
- B5L5P6 (Veswaprin-c): involved in, ISS
- B5L5P5 (Veswaprin-b): involved in, ISS
- B5L5P7 (Veswaprin-d): involved in, ISS

L-amino-acid oxidase activity (molecular function, GO:0001716)
- A6MFL0 (L-amino-acid oxidase): enables, ISS

metalloendopeptidase inhibitor activity (molecular function, GO:0008191)
- A6MFL5 (Venom nerve growth factor 1): enables, ISS
- A6MFL7 (Venom nerve growth factor 3): enables, ISS
- A6MFL6 (Venom nerve growth factor 2): enables, ISS

serine-type endopeptidase activity (molecular function, GO:0004252)
- A6MFK7: enables, ISS
- A6MFK8: enables, ISS

extracellular region (cellular component, GO:0005576)
- A6MFL5: located in, ISS
- A6MFL7: located in, ISS
- A6MFK7: located in, ISS
- B5L5P8: located in, ISS
- B5L5P6: located in, ISS
- B5L5P5: located in, ISS
- A6MFK8: located in, ISS
- A6MFK4 (Long neurotoxin LNTX-1): located in, EXP PMID:17608513
- A6MFK5 (Long neurotoxin LNTX-2): located in, EXP PMID:17608513
- B5L5P7: located in, ISS
- A6MFL6: located in, ISS
